Organism: Homo sapiens
Source: Enrichr library Cancer Cell Line Encyclopedia
Set type: genes highly expressed in a cancer cell line relative to other lines
Resource: https://portals.broadinstitute.org/ccle/home

Genes (339):
AACS ABLIM2 ACAP3 ADAM28 ADCY1 ADCY5 ADCYAP1 AFG3L2 AHI1-DT AKR7A2 AKR7A3 ALPK3 ANKS4B ANKUB1 ANXA13 AOC1 AP3B2 ARHGEF10L ASCL1 ATAD3C ATP6V0B AVPR1A BAIAP3 BEST4 BMP8A
BMP8B BSN C1orf210 C4orf54 C7orf57 CA6 CACNA1A CACNA1D CACNA1E CADPS CALCA CALY CAMK2B CBFA2T2 CCDC102B CCDC24 CCDC33 CDH16 CDH7 CDK5R2 CEL CFAP92 CFAP95 CHGA CHN2
CHRM4 CHST1 CIMAP3 CLCA1 CLDN18 CLIC6 CLNK CNTN4 CNTNAP2 COG3 COL22A1 CORO7 CRISP3 CRYBA2 CRYM CXXC4 CYB5R5 DBH DDC DGKB DLEU2 DLL1 DLL4 DMRT2 DNAI2
DNAJC3-DT DNALI1 DOK6 DPP10 DTNA DUSP26 ELAVL4 ENO3 EPHA7 ERICH5 ESPN EXO5 FAAH FAAH2 FAM167A-AS1 FAM222A FAM3B FAM90A1 FAXDC2 FBLN7 FBXW7 FFAR2 FGF12 FGF14 FGF9
FLJ39582 FOXJ1 FRY FYB2 GCK GIPC2 GLDN GLS2 GNA14 GNGT1 GNRH2 GPR180 GRAMD2A GRP GUCY1B2 GUSBP1 HABP2 HCN4 HEPACAM2 HPCAL4 IFT140 IGSF22 ING1 IP6K3 IRAK3
ITLN1 ITPRID1 IZUMO4 KATNAL2 KBTBD12 KCND2 KCNH5 KCNH8 KCNJ6 KCNK10 KCNMB2 KCTD17 KIAA0087 KIF1A KL KLK12 KLK15 KLRC3 KSR2 L3MBTL4 LAMTOR3 LCN10 LCN15 LEFTY1 LFNG
LGALS13 LINC00261 LMO3 LNX2 LOC100128840 LOC100129794 LOC100129935 LOC100130557 LOC100130855 LOC100287437 LOC100287813 LOC100505639 LOC100505832 LOC100505920 LOC100506098 LOC100506126 LOC100506245 LOC100506652 LOC100506730 LOC100506798 LOC100507043 LOC100507218 LOC100507353 LOC145837 LOC146336
LOC158696 LOC283481 LOC284276 LOC284294 LOC285878 LOC286114 LOC389023 LOC400099 LOC441204 LOC441869 LOC645321 LOC728052 LRRC31 LRRC63 LTF LZTS3 MAGEA1 MB MCF2L MCF2L-AS1 MEAF6 MED4 MEOX2 MFSD2A MIAT
MMAB MMP11 MMP26 MOAP1 MROCKI MS4A8 MTMR7 MTURN MYCL MYO7B NALF1 NASP NELL1 NGB NKAIN2 NKX2-1 NOD1 NOL4 NPPA NR0B1 NR0B2 NSG2 NTNG1 NWD2 ODAD3
OR51E2 PCDH8 PCP4 PFKFB2 PGM5 PGM5-AS1 PHGR1 PHYHD1 PLA2G6 POMC POU2AF3 POU4F1 PPARGC1A PPIA PPP1R14D PPP1R36 PROX1 PRR18 PRSS27 PRSS36 PSMA5 RAI2 RAP2A RAPGEF4 RASAL1
RASSF10 RBM20 RCBTB1 REC8 RELCH RET RFX6 RGS7 RIC3 RIIAD1 RIMBP2 RIMKLA RLF RNF183 RNF186 RPRM RUNX1T1 SACK1E SALL3 SAP18 SAXO5 SCG3 SCGN SCIN SCN3A
SCN7A SEC11C SEMA3E SERGEF SFTA3 SFTPA2 SFTPB SGSM1 SH3GL2 SHISAL1 SIX2 SLC25A21 SLC35D3 SLC38A11 SLC51B SLC7A14 SMAP2 SOAT2 SOX1 SPAG11B SPATA6L SPEN-AS1 SPMIP6 SRRM4 SRSF10
SST ST18 ST8SIA3 SULT1C2 SV2B SYN3 SYT13 SYT4 TCERG1L TEX101 TFCP2L1 TFF3 THPO TMEM121B TMEM132D TMEM176A TMEM176B TMEM61 TRIM46 TRIT1 TRNAU1AP TRPM8 TSPAN11 UBE2J2 UBE3B
UNC80 USP27X WDR25 WFDC10A ZFP69 ZFP69B ZMAT4 ZMPSTE24 ZMYM2 ZNF214 ZNF620 ZNF664 ZNF684 ZSWIM5

Gene list: COLO668 LUNG
